M band
Homo sapiens, Enrichr library Jensen COMPARTMENTS

Set type: proteins located in a subcellular compartment
Resource: http://compartments.jensenlab.org/

Genes (22):
ALDOA, ANK1, ANK2, CMYA5, CRYAB, ENO1, FHL2, KLHL41, LMOD2, LMOD3, MYOM1, MYOM2, MYOM3, NBR1, OBSCN, OBSL1, PPP2R5A, SMPX, SMTNL1, SPTBN1, TRIM63, TTN
